microRNA: cfa-miR-206
Species: Canis lupus familiaris
Database: miRDB v6.0
Method: targets predicted by MirTarget, scored from 50 to 100; a score above 80 is most likely real

Predicted targets, score 80 to 90 (78):
PDIK1L, KTN1, TXK, SLC38A3, MSANTD2, ELP3, TNPO2, SLC8A2, ZNF280D, KAT6A, LUC7L3, NBEA, NRP1, GRK6, HSP90B1, TMSB4X, DDX5, VAMP4, GDAP1L1, ENPP5, LOC100683370, SEMA6D, AP1S1, WDR48, ASH2L,
MATR3, AJUBA, FBXO33, ADAR, HSPD1, SLC30A6, ARPC1A, MGAT4A, UTP11, EDN1, NFAT5, SRSF9, SRSF1, SAMD8, SPRED1, CLCN3, BOLL, FGF14, CNN3, PGRMC1, MAP1A, PPIB, LMAN1, CPEB1, ERP27,
FAM168A, ZNF281, RARB, API5, RNF145, PIK3C2A, MIPOL1, NFATC3, SLC25A25, SLC25A30, TWF1, BAG4, KRIT1, SNX5, LOC611908, ZFP36L2, CREBL2, UNC119B, GNAT2, HNRNPU, LOC100685083, BSCL2, STC2, FAM117B, SPARCL1,
IP6K2, ATP6V1B2, TMEM106B

Predicted targets, score 90 to 100 (38):
ADPGK C1H18orf63 C37H2orf69 CAAP1 CDK14 CFAP221 EIF4E ETS1 FNDC3A GCH1 GJA1 GPR137C GZMA HACD3 HACE1 HIGD1A HMCN1 KCNIP3 MAP4K3 MMD NEDD9 PDE7A PLPPR4 PRKCE PRLR
RIT2 SCAF11 SFRP1 SMIM14 SNX2 SS18 SYN3 TASL TMEM178A TNKS2 TRA2B XPO6 ZBTB41

Transcript models since retired from RefSeq, score 80 or more (187):
XM_003431951, XM_003432496, XM_003433555, XM_005615249, XM_005615250, XM_005615251, XM_005615252, XM_005615254, XM_005615256, XM_005615814, XM_005615815, XM_005618387, XM_005618389, XM_005619075, XM_005619569, XM_005620767, XM_005620768, XM_005621384, XM_005622275, XM_005622295, XM_005622446, XM_005622447, XM_005622448, XM_005622524, XM_005622942,
XM_005622943, XM_005623003, XM_005623005, XM_005623339, XM_005623340, XM_005623427, XM_005623428, XM_005623429, XM_005623430, XM_005623431, XM_005623432, XM_005625572, XM_005625933, XM_005626403, XM_005626404, XM_005626405, XM_005626406, XM_005626407, XM_005627415, XM_005628493, XM_005628495, XM_005628562, XM_005628793, XM_005628806, XM_005629555,
XM_005629556, XM_005629807, XM_005629808, XM_005630373, XM_005630374, XM_005630377, XM_005630378, XM_005630379, XM_005631614, XM_005632037, XM_005632038, XM_005632039, XM_005633263, XM_005633264, XM_005633265, XM_005633266, XM_005633525, XM_005633526, XM_005633528, XM_005633529, XM_005633887, XM_005633889, XM_005633890, XM_005633891, XM_005633892,
XM_005634752, XM_005635468, XM_005635613, XM_005635615, XM_005635616, XM_005635617, XM_005636951, XM_005638154, XM_005638382, XM_005639162, XM_005640334, XM_005640336, XM_005640337, XM_005640496, XM_005640497, XM_014106379, XM_014107375, XM_014109459, XM_014109528, XM_014110707, XM_014110708, XM_014110709, XM_014110710, XM_014110776, XM_014110981,
XM_014110982, XM_014110983, XM_014110984, XM_014110985, XM_014110986, XM_014110987, XM_014110988, XM_014110989, XM_014111036, XM_014111761, XM_014111762, XM_014111763, XM_014111764, XM_014112001, XM_014112455, XM_014112459, XM_014112915, XM_014113291, XM_014113332, XM_014113333, XM_014114806, XM_014114809, XM_014115445, XM_014115484, XM_014115492,
XM_014115519, XM_014116657, XM_014117386, XM_014117660, XM_014117678, XM_014118125, XM_014118253, XM_014118487, XM_014118865, XM_014118895, XM_014118938, XM_014118946, XM_014119639, XM_014119640, XM_014119963, XM_014120199, XM_014120200, XM_014120201, XM_014120202, XM_014120203, XM_014120204, XM_014120205, XM_014120206, XM_014120207, XM_014120208,
XM_014120209, XM_014120210, XM_014120211, XM_014120212, XM_014120213, XM_014120214, XM_014120227, XM_014120352, XM_014120563, XM_014121227, XM_014121229, XM_014121230, XM_014121487, XM_014121488, XM_014121489, XM_014121490, XM_014121535, XM_014121802, XM_014121837, XM_014121863, XM_014122250, XM_014122251, XM_014122412, XM_014122621, XM_533443,
XM_534828, XM_537455, XM_539446, XM_542656, XM_545196, XM_545957, XM_844324, XM_846266, XM_849416, XM_850079, XM_859534, XM_861842
